microRNA set: SIRT7
Species: Homo sapiens
Database: miEAA, NPInter precursor

microRNAs (4):
hsa-mir-148b, hsa-mir-148a, hsa-mir-107, hsa-mir-6838
